# LY6E

Organism: Homo sapiens
Source: miEAA, NPInter mature

microRNAs (48):
hsa-miR-3150a-3p, hsa-miR-105-3p, hsa-miR-532-3p, hsa-miR-1304-5p, hsa-miR-582-3p, hsa-miR-608, hsa-miR-16-1-3p, hsa-miR-744-3p, hsa-miR-593-3p, hsa-miR-654-3p, hsa-miR-761, hsa-miR-15b-3p, hsa-miR-3116, hsa-miR-516b-3p, hsa-miR-497-3p, hsa-miR-877-3p, hsa-miR-1244, hsa-miR-424-3p, hsa-miR-493-3p, hsa-miR-1287-5p, hsa-miR-195-3p, hsa-miR-668-3p, hsa-miR-214-3p, hsa-miR-1226-3p, hsa-miR-15a-3p,
hsa-miR-3166, hsa-miR-31-3p, hsa-miR-1286, hsa-miR-509-3-5p, hsa-miR-1231, hsa-miR-34b-3p, hsa-miR-762, hsa-miR-199a-3p, hsa-miR-509-3p, hsa-miR-3192-5p, hsa-miR-1912-3p, hsa-miR-541-3p, hsa-miR-199b-3p, hsa-miR-612, hsa-miR-449c-3p, hsa-miR-3129-5p, hsa-miR-3156-5p, hsa-miR-486-3p, hsa-miR-1275, hsa-miR-4260, hsa-miR-637, hsa-miR-130b-3p, hsa-miR-3128
